endoplasmic reticulum membrane
Candida dubliniensis CD36, Gene Ontology annotations

The lipid bilayer surrounding the endoplasmic reticulum.

Identifier: GO:0005789
Synonyms: ER membrane
Parent terms: is a organelle membrane; part of nuclear outer membrane-endoplasmic reticulum membrane network; part of endoplasmic reticulum subcompartment
Child terms with annotated genes: glycosylphosphatidylinositol-N-acetylglucosaminyltransferase (GPI-GnT) complex (2); rough endoplasmic reticulum membrane (1); lumenal side of endoplasmic reticulum membrane (1); perinuclear endoplasmic reticulum membrane (2)
Aspect: cellular component
Evidence codes: IEA electronic annotation

Genes annotated directly: located in, IEA (19):
CD36_10910, CD36_16990, CD36_23860, CD36_24080, CD36_42300, CD36_43690, CD36_61340, CD36_61480, CHO1, DPM2, ERG9, ERO1, MCD4, ORM1, PMR1, PMT1, PMT2, PMT4, SEC62

Further genes annotated to more specific terms (6):
- CD36_26440 (phosphatidylinositol N-acetylglucosaminyltransferase)
- CD36_26470 (Arf family guanine nucleotide exchange factor)
- CD36_60900 (uncharacterized protein)
- CWH41 (Cwh41p)
- CWH43 (Cwh43p)
- SPT14 (phosphatidylinositol N-acetylglucosaminyltransferase)
